intraciliary transport (GO:0042073)
Homo sapiens, miEAA, GO Annotations indirect mature

microRNAs (340):
hsa-let-7a-5p, hsa-let-7b-5p, hsa-let-7c-5p, hsa-let-7d-5p, hsa-let-7e-5p, hsa-let-7f-5p, hsa-let-7g-5p, hsa-let-7i-5p, hsa-miR-1-3p, hsa-miR-101-3p, hsa-miR-10a-5p, hsa-miR-122-3p, hsa-miR-122-5p, hsa-miR-1226-5p, hsa-miR-124-3p, hsa-miR-1243, hsa-miR-1253, hsa-miR-125a-5p, hsa-miR-1261, hsa-miR-1264, hsa-miR-1265, hsa-miR-128-3p, hsa-miR-1286, hsa-miR-129-5p, hsa-miR-1292-5p,
hsa-miR-1297, hsa-miR-1298-5p, hsa-miR-1303, hsa-miR-1304-5p, hsa-miR-132-3p, hsa-miR-136-5p, hsa-miR-141-5p, hsa-miR-143-5p, hsa-miR-146b-3p, hsa-miR-1470, hsa-miR-148b-3p, hsa-miR-150-3p, hsa-miR-150-5p, hsa-miR-151a-3p, hsa-miR-15a-5p, hsa-miR-15b-5p, hsa-miR-16-5p, hsa-miR-181a-5p, hsa-miR-181b-5p, hsa-miR-181c-5p, hsa-miR-181d-5p, hsa-miR-1827, hsa-miR-186-3p, hsa-miR-186-5p, hsa-miR-190a-3p,
hsa-miR-1914-3p, hsa-miR-192-5p, hsa-miR-193b-5p, hsa-miR-195-5p, hsa-miR-197-3p, hsa-miR-1976, hsa-miR-204-3p, hsa-miR-205-3p, hsa-miR-205-5p, hsa-miR-2053, hsa-miR-214-5p, hsa-miR-215-5p, hsa-miR-22-3p, hsa-miR-221-3p, hsa-miR-222-3p, hsa-miR-2392, hsa-miR-24-3p, hsa-miR-25-3p, hsa-miR-26a-5p, hsa-miR-26b-5p, hsa-miR-27a-3p, hsa-miR-27b-3p, hsa-miR-3065-5p, hsa-miR-31-5p, hsa-miR-3121-3p,
hsa-miR-3130-3p, hsa-miR-3133, hsa-miR-3136-5p, hsa-miR-3152-3p, hsa-miR-3154, hsa-miR-3157-5p, hsa-miR-3163, hsa-miR-3173-5p, hsa-miR-3177-5p, hsa-miR-3179, hsa-miR-3184-3p, hsa-miR-3184-5p, hsa-miR-3190-3p, hsa-miR-3199, hsa-miR-320a-3p, hsa-miR-320e, hsa-miR-324-5p, hsa-miR-329-3p, hsa-miR-335-5p, hsa-miR-338-3p, hsa-miR-340-5p, hsa-miR-34b-3p, hsa-miR-3529-3p, hsa-miR-3613-3p, hsa-miR-3614-5p,
hsa-miR-362-3p, hsa-miR-365a-5p, hsa-miR-365b-5p, hsa-miR-3685, hsa-miR-3689d, hsa-miR-370-3p, hsa-miR-371a-5p, hsa-miR-371b-5p, hsa-miR-372-5p, hsa-miR-373-5p, hsa-miR-374c-3p, hsa-miR-375-3p, hsa-miR-377-5p, hsa-miR-384, hsa-miR-3919, hsa-miR-3927-3p, hsa-miR-3927-5p, hsa-miR-3929, hsa-miR-3941, hsa-miR-3942-3p, hsa-miR-3942-5p, hsa-miR-3977, hsa-miR-410-3p, hsa-miR-411-5p, hsa-miR-421,
hsa-miR-423-5p, hsa-miR-4269, hsa-miR-4272, hsa-miR-4279, hsa-miR-4282, hsa-miR-4284, hsa-miR-4289, hsa-miR-4290, hsa-miR-4292, hsa-miR-4294, hsa-miR-4302, hsa-miR-4310, hsa-miR-4311, hsa-miR-4330, hsa-miR-4422, hsa-miR-4424, hsa-miR-4432, hsa-miR-4438, hsa-miR-4439, hsa-miR-4458, hsa-miR-4463, hsa-miR-4465, hsa-miR-4468, hsa-miR-4471, hsa-miR-4478,
hsa-miR-4486, hsa-miR-4499, hsa-miR-449c-3p, hsa-miR-4500, hsa-miR-4503, hsa-miR-4514, hsa-miR-4519, hsa-miR-4528, hsa-miR-4536-5p, hsa-miR-4643, hsa-miR-4646-5p, hsa-miR-4649-3p, hsa-miR-4649-5p, hsa-miR-4650-3p, hsa-miR-466, hsa-miR-4668-5p, hsa-miR-4672, hsa-miR-4682, hsa-miR-4692, hsa-miR-4703-5p, hsa-miR-4716-3p, hsa-miR-4716-5p, hsa-miR-4722-5p, hsa-miR-4723-5p, hsa-miR-4742-5p,
hsa-miR-4743-5p, hsa-miR-4752, hsa-miR-4756-3p, hsa-miR-4760-3p, hsa-miR-4768-3p, hsa-miR-4773, hsa-miR-4775, hsa-miR-4781-3p, hsa-miR-4789-3p, hsa-miR-4789-5p, hsa-miR-4793-3p, hsa-miR-4793-5p, hsa-miR-4797-5p, hsa-miR-483-5p, hsa-miR-484, hsa-miR-485-5p, hsa-miR-490-3p, hsa-miR-495-3p, hsa-miR-499a-5p, hsa-miR-5007-3p, hsa-miR-501-5p, hsa-miR-5011-5p, hsa-miR-503-3p, hsa-miR-505-3p, hsa-miR-508-5p,
hsa-miR-511-3p, hsa-miR-513a-5p, hsa-miR-515-5p, hsa-miR-517c-3p, hsa-miR-5186, hsa-miR-5194, hsa-miR-5196-3p, hsa-miR-5197-3p, hsa-miR-519a-3p, hsa-miR-519b-3p, hsa-miR-519e-5p, hsa-miR-520g-3p, hsa-miR-520h, hsa-miR-544a, hsa-miR-548a-3p, hsa-miR-548a-5p, hsa-miR-548ae-3p, hsa-miR-548ah-3p, hsa-miR-548aj-3p, hsa-miR-548am-3p, hsa-miR-548aq-3p, hsa-miR-548ar-3p, hsa-miR-548av-5p, hsa-miR-548az-3p, hsa-miR-548b-3p,
hsa-miR-548c-3p, hsa-miR-548e-3p, hsa-miR-548f-3p, hsa-miR-548j-3p, hsa-miR-548k, hsa-miR-548n, hsa-miR-548x-3p, hsa-miR-5580-3p, hsa-miR-5584-5p, hsa-miR-562, hsa-miR-5688, hsa-miR-5692a, hsa-miR-5693, hsa-miR-5697, hsa-miR-5698, hsa-miR-590-3p, hsa-miR-603, hsa-miR-6077, hsa-miR-6086, hsa-miR-6134, hsa-miR-616-5p, hsa-miR-629-3p, hsa-miR-634, hsa-miR-646, hsa-miR-6499-3p,
hsa-miR-6500-3p, hsa-miR-6504-3p, hsa-miR-6511b-5p, hsa-miR-6512-3p, hsa-miR-6514-3p, hsa-miR-6516-3p, hsa-miR-653-5p, hsa-miR-661, hsa-miR-665, hsa-miR-6715a-3p, hsa-miR-6715b-3p, hsa-miR-6715b-5p, hsa-miR-6720-5p, hsa-miR-6729-5p, hsa-miR-6734-5p, hsa-miR-6738-3p, hsa-miR-6738-5p, hsa-miR-6746-5p, hsa-miR-6750-3p, hsa-miR-6755-3p, hsa-miR-6758-5p, hsa-miR-676-5p, hsa-miR-6768-5p, hsa-miR-6770-5p, hsa-miR-6771-5p,
hsa-miR-6776-5p, hsa-miR-6791-5p, hsa-miR-6792-5p, hsa-miR-6794-5p, hsa-miR-6799-3p, hsa-miR-6807-5p, hsa-miR-6808-5p, hsa-miR-6811-3p, hsa-miR-6811-5p, hsa-miR-6814-5p, hsa-miR-6825-5p, hsa-miR-6831-5p, hsa-miR-6832-5p, hsa-miR-6833-5p, hsa-miR-6834-5p, hsa-miR-6835-3p, hsa-miR-6840-3p, hsa-miR-6847-3p, hsa-miR-6849-3p, hsa-miR-6851-5p, hsa-miR-6856-5p, hsa-miR-6866-5p, hsa-miR-6867-5p, hsa-miR-6870-5p, hsa-miR-6873-5p,
hsa-miR-6880-5p, hsa-miR-6884-5p, hsa-miR-6893-3p, hsa-miR-6893-5p, hsa-miR-7-5p, hsa-miR-7106-5p, hsa-miR-7111-5p, hsa-miR-7151-3p, hsa-miR-7157-5p, hsa-miR-7159-5p, hsa-miR-7160-5p, hsa-miR-744-5p, hsa-miR-766-3p, hsa-miR-766-5p, hsa-miR-7703, hsa-miR-7847-3p, hsa-miR-7856-5p, hsa-miR-7976, hsa-miR-7977, hsa-miR-8052, hsa-miR-8054, hsa-miR-8055, hsa-miR-8059, hsa-miR-8062, hsa-miR-8068,
hsa-miR-8077, hsa-miR-8078, hsa-miR-8086, hsa-miR-8087, hsa-miR-8485, hsa-miR-873-5p, hsa-miR-874-3p, hsa-miR-877-3p, hsa-miR-892a, hsa-miR-92a-3p, hsa-miR-939-3p, hsa-miR-940, hsa-miR-943, hsa-miR-95-5p, hsa-miR-98-5p
